# sensitive to protamine sulfate

Organism: Schizosaccharomyces pombe
Source: PomBase single-locus phenotype annotations

A phenotype observed in the vegetative growth phase of the life cycle in which cells show increased sensitivity to protamine sulfate. A protamine is any of a group of simple proteins that yield basic amino acids on hydrolysis, and forms a complex with heparin. Cells stop growing (and may die) at a concentration of protamine sulfate that allows wild type cells to grow.

Genes whose perturbation gives this phenotype (1):
- pma1 (P3-type proton ATPase Pma1): pma1-1 (amino_acid_mutation, Not assayed or wild type, cell growth assay) PMID:2832071

Identifier: FYPO:0001488
Synonyms: hypersensitive to protamine sulfate; sensitive to protamine sulfate during vegetative growth; sensitive to protamine sulphate
Parent terms: is a increased sensitivity to chemical during vegetative growth
